Organism: Homo sapiens
Source: Harmonizome dataset GeneRIF Biological Term Annotations
Set type: biological term
Association: gene-biological term associations from literature-supported statements describing functions of genes
Measurement: association by literature curation

Genes (7):
- DEFB103B (defensin beta 103B)
- DEFB4A (defensin beta 4A)
- ELOVL5 (ELOVL fatty acid elongase 5)
- FADS1 (fatty acid desaturase 1)
- FADS2 (fatty acid desaturase 2)
- HSPG2 (heparan sulfate proteoglycan 2)
- NPPA (natriuretic peptide A)

Set: mrnaexpression
